Organism: Drosophila melanogaster
Source: Gene Ontology annotations
Aspect: biological process
Evidence codes: IBA biological aspect of ancestor; IEA electronic annotation; IMP mutant phenotype

Genes annotated directly (1):
- Pym (Partner of Y14 and Mago): involved in, IMP PMID:24967911; IEA; IBA

GO term: exon-exon junction complex disassembly
The disaggregation of an exon-exon junction complex into its constituent components.
Identifier: GO:1903259
Synonyms: EJC disassembly
Parent terms: is a protein-containing complex disassembly
